Gene list: STS-0421
Species: Homo sapiens
Database: Harmonizome dataset Sanger Dependency Map Cancer Cell Line Proteomics
Description: cell line derived from -666 (Catalogue of Somatic Mutations In Cancer)
Link: https://cellmodelpassports.sanger.ac.uk/passports/SIDM00041
Set type: cell line
Association: gene-cell line associations by differential expression of genes across cell lines
Measurement: protein expression by mass spectrometry

Higher abundance (99):
DPP9, CD70, PLCG1, SPAG9, CTSB, HMGA2, SYT6, CDCP1, CTDP1, HSPB8, GALE, STK11IP, TBC1D9B, ATP6V1D, LRRC41, ABL2, GSN, LYPLA2, CAND2, NRBF2, ZWINT, CIZ1, NEDD1, CLIC4, FYCO1,
UMPS, MACF1, MICALL1, UROD, NCAPD3, DGKA, ATF2, LOC105372503, NF2, PRIM2, PDRG1, ABHD14B, TTLL12, EPM2AIP1, EXOC3, TRIM72, FTSJ1, TFIP11, RPP38, DHRS2, PPP1R2, BCAR3, PEX19, MAP4K5, CDA,
NOA1, RBBP5, NUDCD3, DHX29, ALKBH1, DNAJB1, IRF2BP2, HPF1, CCNYL1, SNX30, PDLIM7, VPS16, RAB30, ATOX1, NRP2, SYMPK, PIR, EEF2K, SYNE2, PURB, PDLIM4, CSRP1, ACY1, WRAP53, XPOT,
PTPN23, PXN, GMPR2, PNMA1, EEA1, ADK, RAB11FIP5, VPS33A, NIT1, GFPT2, ZCCHC9, HABP4, FAHD2A, CAPG, BAG3, BRINP2, TRMU, PALM2AKAP2, DNAJC21, NT5E, PDCD1LG2, COMMD5, AMPD2, SH3BGRL3

Lower abundance (99):
NUCLEOLIN MUC16 MFAP1 ISCU PRPF19 HNRNPH1 RBM14 UPF2 PDIA3 CRNKL1 DLAT EIF4A3 DCUN1D5 ANXA1 CRABP2 COL12A1 PLEKHG4 NAPRT MEAF6 FAM177A1 KPNB1 CIC HSP90AB3P PNN RBM4
DPH1 HMG20B HNRNPD SMARCD1 SHMT1 CRYL1 TICRR AURKB RAB4A PPIE CDC34 NOL10 SDSL MTX3 SNRPF CMSS1 POC1B SRRM2 RAB18 TLK1 FSHB BCLAF1 XAB2 KCTD5 RBM39
TOP1 ECSIT POLD3 PPP6R3 MATR3 MDN1 CARD8 RAB39A PRPF40A HNRNPC SEC63 RBM15 BEND3 SIRT2 IK HEATR5B ATRN SRP9 PRKACA SDHA SNRPD2 DHX8 DYNLL1P7 PLOD2 SEC24B
ALDH3A2 VAPA TMEM205 SON ALYREF SRP14 DUS1L TTC33 PRPF38A ERH CDK13 TCEA3 SMNDC1 ITIH3 KIF2C PRDX2 PPP1R9B PPCS FN1 BASP1 RBM8A GNB1L CPSF7 SRSF9
